# absent estrus

Organism: Mus musculus
Source: Mouse Genome Informatics, Mammalian Phenotype annotations of single-gene genotypes

absence or failure of the estrous phase of the estrous cycle in female animals

Genes whose perturbation gives this phenotype (7):
- Atm (ataxia telangiectasia mutated): Atm<tm1Awb>/Atm<tm1Awb> PMID:8689683
- Foxa2 (forkhead box A2): Foxa2<tm1Dnl>/Foxa2<+> PMID:8069910
- Lepr (leptin receptor): Lepr<db>/Lepr<db> PMID:12594516; Lepr<db>/Lepr<db> PMID:20068132; Lepr<tm4Mgmj>/Lepr<tm4Mgmj> PMID:20068132; 1 more
- Lhcgr (luteinizing hormone/choriogonadotropin receptor): Lhcgr<tm1Hht>/Lhcgr<tm1Hht> PMID:11145748
- Nr2f2 (nuclear receptor subfamily 2, group F, member 2): Nr2f2<tm1Tsa>/Nr2f2<+> PMID:15890675
- Ptprs (protein tyrosine phosphatase receptor type S): Ptprs<tm1Mtr>/Ptprs<tm1Mtr> PMID:10080191
- Timp1 (tissue inhibitor of metalloproteinase 1): Timp1<tm1Pds>/Timp1<tm1Pds> PMID:10952938

Identifier: MP:0009021
Synonyms: absence of estrous phase; absent estrous; absent oestrous
Parent terms: is a abnormal estrus
